GO term: cellular hypotonic response
Species: Rattus norvegicus
Database: Gene Ontology annotations
Description: Any process that results in a change in state or activity of a cell (in terms of movement, secretion, enzyme production, gene expression, etc.) as a result of detection of, or exposure to, a hypotonic environment, i.e. an environment with a lower concentration of solutes than the organism or cell.
Identifier: GO:0071476
Synonyms: cellular hypo-osmotic response
Parent terms: is a hypotonic response; is a cellular response to osmotic stress
Child terms with annotated genes: cellular hypotonic salinity response (4)
Aspect: biological process
Evidence codes: IEA electronic annotation; IEP expression pattern; IMP mutant phenotype; ISO sequence orthology; ISS sequence or structural similarity

Genes annotated directly (7):
- Aqp5 (aquaporin 5): involved in, ISS; ISO
- Clcn2 (chloride voltage-gated channel 2): involved in, IMP PMID:1334533
- Mylk (myosin light chain kinase): involved in, IEA; ISO
- Pck1 (phosphoenolpyruvate carboxykinase 1): involved in, IEP PMID:9530152
- Slc4a11 (solute carrier family 4 member 11): involved in, IEA; ISO
- Trpv4 (transient receptor potential cation channel, subfamily V, member 4): involved in, IEA; ISO
- Tspo (translocator protein): involved in, IEP PMID:18709649

Further genes annotated to more specific terms (2):
- Fbp1 (fructose-bisphosphatase 1)
- Slc12a6 (solute carrier family 12, member 6)
